Gene set: GOBP_CELLULAR_RESPONSE_TO_ETHER
Species: Mus musculus
Database: MSigDB 2026.2.Mm, GO biological process
Description: cellular response to ether
Exact source: GO:0071362

Members (14):
- Arpc2 (actin related protein 2/3 complex, subunit 2)
- Cav3 (caveolin 3)
- Cdk4 (cyclin dependent kinase 4)
- Cfl1 (cofilin 1, non-muscle)
- Foxp1 (forkhead box P1)
- Golph3 (golgi phosphoprotein 3)
- Hnf1a (HNF1 homeobox A)
- Larp1 (La ribonucleoprotein 1, translational regulator)
- Lrrk2 (leucine-rich repeat kinase 2)
- Nfatc4 (nuclear factor of activated T cells, cytoplasmic, calcineurin dependent 4)
- Plcb1 (phospholipase C, beta 1)
- Ptafr (platelet-activating factor receptor)
- Zc3h12a (zinc finger CCCH type containing 12A)
- Zfp683 (zinc finger protein 683)
